# Lethal congenital contracture syndrome type 3 ORPHA:137783

Organism: Homo sapiens
Source: Enrichr library Orphanet Augmented 2021
Set type: genes associated with a disease
Resource: http://www.orphadata.org/

Genes (102):
- ABCA2 (ATP binding cassette subfamily A member 2)
- ABR (ABR activator of RhoGEF and GTPase)
- ACAP3 (ArfGAP with coiled-coil, ankyrin repeat and PH domains 3)
- ACTN2 (actinin alpha 2)
- ADD1 (adducin 1)
- AGAP3 (ArfGAP with GTPase domain, ankyrin repeat and PH domain 3)
- AHDC1 (AT-hook DNA binding motif containing 1)
- AJM1 (apical junction component 1 homolog)
- ANKRD24 (ankyrin repeat domain 24)
- AP2A1 (adaptor related protein complex 2 subunit alpha 1)
- ATN1 (atrophin 1)
- ATP13A2 (ATPase cation transporting 13A2)
- ATP1A2 (ATPase Na+/K+ transporting subunit alpha 2)
- BTBD2 (BTB domain containing 2)
- CACNB1 (calcium voltage-gated channel auxiliary subunit beta 1)
- CAMK2A (calcium/calmodulin dependent protein kinase II alpha)
- CAMTA2 (calmodulin binding transcription activator 2)
- CHADL (chondroadherin like)
- CIC (capicua transcriptional repressor)
- CLIP2 (CAP-Gly domain containing linker protein 2)
- CLSTN1 (calsyntenin 1)
- CRTC1 (CREB regulated transcription coactivator 1)
- CTIF (cap binding complex dependent translation initiation factor)
- DCTN1 (dynactin subunit 1)
- DLG4 (discs large MAGUK scaffold protein 4)
- DLGAP4 (DLG associated protein 4)
- DMPK (DM1 protein kinase)
- DNAJB2 (DnaJ heat shock protein family (Hsp40) member B2)
- DUSP26 (dual specificity phosphatase 26)
- EPN1 (epsin 1)
- EVI5L (ecotropic viral integration site 5 like)
- EXTL1 (exostosin like glycosyltransferase 1)
- FAIM2 (Fas apoptotic inhibitory molecule 2)
- FAM219A (family with sequence similarity 219 member A)
- FXYD1 (FXYD domain containing ion transport regulator 1)
- GDI1 (GDP dissociation inhibitor 1)
- GIT1 (GIT ArfGAP 1)
- HAPLN2 (hyaluronan and proteoglycan link protein 2)
- HHATL (hedgehog acyltransferase like)
- IPO13 (importin 13)
- IQSEC2 (IQ motif and Sec7 domain ArfGEF 2)
- LGI4 (leucine rich repeat LGI family member 4)
- LYNX1 (Ly6/neurotoxin 1)
- MAP3K10 (mitogen-activated protein kinase kinase kinase 10)
- MAP4 (microtubule associated protein 4)
- MAP7D1 (MAP7 domain containing 1)
- MAPK8IP3 (mitogen-activated protein kinase 8 interacting protein 3)
- MAPRE3 (microtubule associated protein RP/EB family member 3)
- MARK4 (microtubule affinity regulating kinase 4)
- MEGF8 (multiple EGF like domains 8)
- MGRN1 (mahogunin ring finger 1)
- MIB2 (MIB E3 ubiquitin protein ligase 2)
- MINK1 (misshapen like kinase 1)
- MLLT1 (MLLT1 super elongation complex subunit)
- MYBPC1 (myosin binding protein C1)
- NCDN (neurochondrin)
- NCOR2 (nuclear receptor corepressor 2)
- NISCH (nischarin)
- NRXN2 (neurexin 2)
- NTSR2 (neurotensin receptor 2)
- PACS2 (phosphofurin acidic cluster sorting protein 2)
- PI4KA (phosphatidylinositol 4-kinase alpha)
- PINK1 (PTEN induced kinase 1)
- PIP4K2B (phosphatidylinositol-5-phosphate 4-kinase type 2 beta)
- PIP5K1C (phosphatidylinositol-4-phosphate 5-kinase type 1 gamma)
- PKD1 (polycystin 1, transient receptor potential channel interacting)
- PLEKHM2 (pleckstrin homology and RUN domain containing M2)
- PLXNB3 (plexin B3)
- PNMA8B (PNMA family member 8B)
- PNPLA7 (patatin like domain 7, lysophospholipase)
- PPP1R12C (protein phosphatase 1 regulatory subunit 12C)
- PRKACA (protein kinase cAMP-activated catalytic subunit alpha)
- PRR12 (proline rich 12)
- RAB11B (RAB11B, member RAS oncogene family)
- RAB11FIP3 (RAB11 family interacting protein 3)
- RAB3A (RAB3A, member RAS oncogene family)
- RBFOX1 (RNA binding fox-1 homolog 1)
- RERE (arginine-glutamic acid dipeptide repeats)
- RGS11 (regulator of G protein signaling 11)
- RNF112 (ring finger protein 112)
- RNF208 (ring finger protein 208)
- RTN2 (reticulon 2)
- SCAF1 (SR-related CTD associated factor 1)
- SEMA6C (semaphorin 6C)
- SHISA4 (shisa family member 4)
- SIN3B (SIN3 transcription regulator family member B)
- SNTA1 (syntrophin alpha 1)
- SPTBN4 (spectrin beta, non-erythrocytic 4)
- TBC1D17 (TBC1 domain family member 17)
- TESK1 (testis associated actin remodelling kinase 1)
- THRA (thyroid hormone receptor alpha)
- TMEM8B (transmembrane protein 8B)
- TMEM94 (transmembrane protein 94)
- TNK2 (tyrosine kinase non receptor 2)
- TOM1L2 (target of myb1 like 2 membrane trafficking protein)
- TP53INP2 (tumor protein p53 inducible nuclear protein 2)
- TSC2 (TSC complex subunit 2)
- ULK1 (unc-51 like autophagy activating kinase 1)
- ZBTB47 (zinc finger and BTB domain containing 47)
- ZER1 (zyg-11 related cell cycle regulator)
- ZMIZ2 (zinc finger MIZ-type containing 2)
- ZNF358 (zinc finger protein 358)
